Gene list: atic
Organism: Homo sapiens
Source: Harmonizome dataset GeneRIF Biological Term Annotations
Set type: biological term
Association: gene-biological term associations from literature-supported statements describing functions of genes
Measurement: association by literature curation
5-aminoimidazole-4-carboxamide ribonucleotide formyltransferase/IMP cyclohydrolase. This gene encodes a bifunctional protein that catalyzes the last two steps of the de novo purine biosynthetic pathway. The N-terminal domain has phosphoribosylaminoimidazolecarboxamide formyltransferase activity, and the C-terminal domain has IMP cyclohydrolase activity. A mutation in this gene results in AICA-ribosiduria. [provided by RefSeq, Sep 2009] (NCBI Entrez Gene Database, 471)

Genes (5):
ALK, ATIC, DHFR, MTHFR, NPM1
